Organism: Drosophila melanogaster
Source: Alliance of Genome Resources curated wild-type expression

Genes expressed here (5):
- rk (rickets): (adult stage, in situ reporter) PMID:30344016
- crp (cropped): (larval stage, immunohistochemistry) PMID:25888431
- btl (breathless): (third instar larval stage, immunohistochemistry) PMID:10705444
- Oamb (Octopamine receptor in mushroom bodies): (third instar larval stage, in situ reporter) PMID:25743690
- bs (blistered): (embryonic stage 13, in situ reporter) PMID:11533666; (embryonic stage 14, immunohistochemistry) PMID:23444354; 10 more

Structure: terminal tracheal cell
Tracheal tip cell that does not fuse with other trachea, but instead develops into a tracheolar cell - forming secondary trachea and tracheoles. These cells form intracellular seamless tubes that branch extensively.
Identifier: FBbt:00005053
Parent terms: is a developing embryonic structure; is a tracheal tip cell; part of secondary branch/tracheole primordium
